# IMP biosynthetic process

Organism: Nakaseomyces glabratus CBS 138
Source: Gene Ontology annotations
Aspect: biological process
Evidence codes: IEA electronic annotation

The chemical reactions and pathways resulting in the formation of IMP, inosine monophosphate.

Genes annotated directly (1):
- CAGL0A03366g: acts upstream of or within, IEA

Further genes annotated to more specific terms (5):
- ADE2 (phosphoribosylaminoimidazole carboxylase ADE2)
- CAGL0G07425g
- CAGL0H02893g
- CAGL0H07887g
- CAGL0K04499g

Identifier: GO:0006188
Synonyms: IMP anabolism; IMP biosynthesis; IMP formation; IMP synthesis
Parent terms: is a purine ribonucleotide biosynthetic process; is a purine ribonucleoside monophosphate biosynthetic process; is a IMP metabolic process
Child terms with annotated genes: 'de novo' IMP biosynthetic process (3); IMP salvage (2)
